Arachnoid cysts
Homo sapiens, Enrichr library Rare Diseases GeneRIF ARCHS4 Predictions

Set type: genes associated with a disease
Resource: https://www.ncbi.nlm.nih.gov/gene/about-generif

Genes (200):
ABL1, AC009336.19, ACTN1, ACTN4, ADAM9, ADAMTS7, AFAP1, AMOTL1, ANKRD52, ANLN, ARHGAP11A, ARHGAP29, ATAD3A, BCAR1, BMP1, CAD, CALD1, CALR, CALU, CANX, CAPN2, CAV1, CAVIN1, CCN1, CCN2,
CCNA2, CCND1, CD151, CDC20, CDC42BPB, CDC42EP1, CEP55, CHST3, CKAP4, CKAP5, CLIC4, COL13A1, COL4A2, COL5A1, COL5A2, CRIM1, CRTAP, CTNNA1, CTNNAL1, CTNNB1, DAG1, DBN1, DDB1, DEPDC1, DIAPH3,
DOCK1, DPY19L1, DYNC1H1, E2F1, EHD2, EIF3B, EIF4G1, EPB41L2, EPHA2, EPHB4, EXT1, FANCI, FAT1, FBN1, FERMT2, FKBP10, FLNB, FN1, FOXM1, FRMD6, FSCN1, FSTL1, FUBP3, GALNT10, GALNT2,
GANAB, GNG12, GPX8, HDLBP, HSPG2, ICMT, INCENP, IPO7, IQGAP3, ITGA3, ITGB1, ITGB5, KHSRP, KIF11, KIF20A, KIF23, KIF2C, KIF4A, KIF5B, KIFC1, KIRREL1, KPNB1, LAMB1, LAMB2, LAMC1,
LMNA, LMNB2, LOXL1, LOXL2, LRRC59, LTBP1, MARVELD1, MCAM, MCM2, MCM4, MELK, MKI67, MLEC, MRC2, MYH9, MYO1C, MYOF, NCAPD2, NCAPG, NCAPG2, NDST1, NIBAN2, NID1, NONO, NSD2,
NT5DC2, NT5E, NTN4, PARVA, PDIA4, PDIA6, PDLIM7, PFKP, PKM, PLCB3, PLK1, PLOD1, POFUT1, POGLUT3, PRC1, PRKDC, PRSS23, PSMD2, PTBP1, PTK7, PTPN11, PTTG1IP, PVR, PXDN, RAB34,
RACGAP1, RAI14, RCN1, RHOC, RRM1, RRM2, SCARA3, SEC61A1, SEPTIN10, SEPTIN11, SEPTIN2, SERPINH1, SH3BP4, SHC1, SHCBP1, SLC1A5, SLC39A7, SLC4A2, SMTN, SPARC, SSRP1, SURF4, SYDE1, TAGLN, TANC1,
TCF19, TEAD1, TGFB1I1, TK1, TM9SF3, TMPO, TNFRSF12A, TNPO1, TOP2A, TPM4, TPX2, TRAM2, TRIM28, TRIO, TUBB4B, TUBB6, UBE2S, USP5, VANGL1, VCL, VCP, VIM, WDR1, YAP1, YES1
